epithelial to mesenchymal transition involved in endocardial cushion formation
Mus musculus, Gene Ontology annotations

A transition where a cardiac epithelial cell loses apical/basolateral polarity, severs intercellular adhesive junctions, degrades basement membrane components and becomes a migratory mesenchymal cell that will contribute to the formation of the endocardial cushion.

Identifier: GO:0003198
Parent terms: is a cardiac epithelial to mesenchymal transition; part of endocardial cushion formation
Aspect: biological process
Evidence codes: IDA direct assay; IEA electronic annotation; IGI genetic interaction; IMP mutant phenotype

Genes annotated directly (12):
- Eng (endoglin): involved in, IMP (occurs in endocardium; occurs in atrioventricular canal; occurs in outflow tract) PMID:19703439
- Fgf8 (fibroblast growth factor 8): acts upstream of or within, IDA PMID:21364285 | involved in, IMP PMID:19509466
- Hey1 (hairy/enhancer-of-split related with YRPW motif 1): acts upstream of or within, IGI with Heyl PMID:17303760
- Heyl (hairy/enhancer-of-split related with YRPW motif-like): acts upstream of or within, IGI with Hey1 PMID:17303760
- Msx1 (msh homeobox 1): acts upstream of or within, IGI with Msx2 (occurs in endocardial cushion) PMID:18667074 | involved in, IEA
- Msx2 (msh homeobox 2): acts upstream of or within, IGI with Msx1 (occurs in endocardial cushion) PMID:18667074 | involved in, IEA
- Notch1 (notch 1): involved in, IMP PMID:14701881
- Rbpj (recombination signal binding protein for immunoglobulin kappa J region): involved in, IMP PMID:14701881
- Smad4 (SMAD family member 4): involved in, IMP PMID:21330551
- Snai1 (snail family zinc finger 1): involved in, IGI with Snai2 PMID:18663143
- Snai2 (snail family zinc finger 2): acts upstream of or within, IMP (occurs in endocardial cushion) PMID:18663143 | involved in, IMP (occurs in atrioventricular canal) PMID:18663143
- Tmem100 (transmembrane protein 100): acts upstream of or within, IMP (occurs in cardiovascular system) PMID:25318679

Shown not to apply (1):
- Bmp4 (bone morphogenetic protein 4): involved in, IMP PMID:18924235
